regulation of Rho protein signal transduction (GO:0035023)
Drosophila melanogaster, FlyEnrichr library GO Biological Process GeneRIF

Set type: genes linked to the term through PubMed papers that mention both

Genes (26):
pbl, cmb, mwh, RhoGEF3, gro, fra, Galphaf, hpo, tsr, Pink1, Sema1a, Git, Egfr, RhoGEF2, rho, shg, tum, G9a, Tre1, RtGEF, Miro, Rho1, Marf, Lam, Pkn,
wash
